Organism: Homo sapiens
Source: CellMarker 2.0
Tissue: Lung
Condition: Malignant Mesothelioma

Marker genes (1):
- MUC16 (mucin 16, cell surface associated): reported as CA125; experiment (PMID 9023557)

Cell type: Malignant mesothelioma cell, Lung, Malignant Mesothelioma
Cell Ontology: CL:0001064
Papers: Immunohistochemical phenotype of malignant mesothelioma: predictive value of CA125 and HBME-1 expression. Histopathology 1997 (PMID 9023557)
